Organism: Homo sapiens
Source: Gene Ontology annotations
Aspect: biological process
Evidence codes: IBA biological aspect of ancestor; IDA direct assay; IEA electronic annotation; IMP mutant phenotype; NAS non-traceable author statement; TAS traceable author statement

Genes annotated directly (24):
- ACD (ACD shelterin complex subunit and telomerase recruitment factor): involved in, IDA PMID:17237768; TAS PMID:25467444; IEA
- CNOT12 (CCR4-NOT transcription complex subunit 12): involved in, NAS PMID:11854288
- DKC1 (dyskerin pseudouridine synthase 1): involved in, TAS PMID:10591218; NAS PMID:20351177; IMP (has input RNAcentral:URS00004A7003_9606) PMID:26950371; IDA PMID:29695869
- GAR1 (GAR1 ribonucleoprotein): involved in, NAS PMID:20351177; TAS PMID:22527283; IDA PMID:29695869; IBA
- HMBOX1 (homeobox containing 1): involved in, IDA PMID:23685356; IEA
- Homo sapiens (human) Vertebrate telomerase RNA (ENSG00000277925.1): involved in, IEA
- HSP90AA1 (heat shock protein 90 alpha family class A member 1): acts upstream of positive effect, IDA PMID:10197982 | involved in, IEA
- HSP90AB1 (heat shock protein 90 alpha family class B member 1): acts upstream of positive effect, IDA PMID:10197982 | involved in, IEA
- HSP90AB3P (heat shock protein 90 alpha family class B member 3, pseudogene): involved in, IEA
- MRE11 (MRE11 double strand break repair nuclease): involved in, TAS PMID:9705271; TAS PMID:9931460
- NHP2 (NHP2 ribonucleoprotein): involved in, NAS PMID:20351177; TAS PMID:22527283; IDA PMID:29695869
- NOP10 (NOP10 ribonucleoprotein): involved in, NAS PMID:20351177; TAS PMID:22527283; IDA PMID:29695869
- PIF1 (PIF1 5'-to-3' DNA helicase): involved in, TAS
- PINX1 (PIN2 (TERF1) interacting telomerase inhibitor 1): acts upstream of or within, IDA PMID:11701125
- POT1 (protection of telomeres 1): involved in, IDA PMID:12768206; IDA PMID:16043710; IMP PMID:27013236; IMP PMID:30586141; 2 more
- PTGES3 (prostaglandin E synthase 3): acts upstream of positive effect, IDA PMID:10197982 | involved in, IBA
- RAD50 (RAD50 double strand break repair protein): involved in, IDA PMID:9705271; IBA
- RFC1 (replication factor C subunit 1): involved in, TAS PMID:8954124
- RPA1 (replication protein A1): involved in, IBA
- TERF1 (telomeric repeat binding factor 1): involved in, IDA PMID:23685356; IMP PMID:9034193; IBA
- TERF2IP (TERF2 interacting protein): involved in, TAS PMID:10850490
- TERT (telomerase reverse transcriptase): involved in, IDA PMID:16043710; IDA PMID:17940095; IDA PMID:19701182; NAS PMID:20351177; 6 more
- WRAP53 (WD repeat containing antisense to TP53): acts upstream of, TAS PMID:25467444 | involved in, NAS PMID:20351177; IDA PMID:29695869; IDA PMID:29804836
- XRCC5 (X-ray repair cross complementing 5): involved in, IMP PMID:19188702

Complexes and other annotated entities (6):
- non-protein coding lnc-ACTRT3-2:1: involved in, IEA
- non-protein coding lnc-ACTRT3-2:3: involved in, IEA
- non-protein coding lnc-ACTRT3-2:5: involved in, IEA
- Telomerase catalytic core complex: involved in, IDA PMID:17940095; IDA PMID:19701182; NAS PMID:20351177
- Telomerase holoenzyme complex: involved in, NAS PMID:20351177
- telomerase RNA component: involved in, IEA

GO term: telomere maintenance via telomerase
The maintenance of proper telomeric length by the addition of telomeric repeats by telomerase.
Identifier: GO:0007004
Synonyms: telomerase-dependent telomere maintenance
Parent terms: is a RNA-templated DNA biosynthetic process; is a telomere maintenance via telomere lengthening
